Organism: Xenopus laevis
Source: Alliance of Genome Resources disease annotations
Evidence codes: IEA electronic annotation

Associated genes (140):
- acan.L (aggrecan L homeolog): implicated via orthology, IEA based on ACAN (Hsa)
- acan.S (aggrecan S homeolog): implicated via orthology, IEA based on ACAN (Hsa)
- adam12.L (ADAM metallopeptidase domain 12 L homeolog): implicated via orthology, IEA based on ADAM12 (Hsa)
- adam12.S (ADAM metallopeptidase domain 12 S homeolog): implicated via orthology, IEA based on ADAM12 (Hsa)
- adamts14.L (ADAM metallopeptidase with thrombospondin type 1 motif 14 L homeolog): implicated via orthology, IEA based on ADAMTS14 (Hsa)
- adamts14.S (ADAM metallopeptidase with thrombospondin type 1 motif 14 S homeolog): implicated via orthology, IEA based on ADAMTS14 (Hsa)
- adamts5.L (ADAM metallopeptidase with thrombospondin type 1 motif 5 L homeolog): marker via orthology, IEA based on ADAMTS5 (Hsa)
- adamts5.S (ADAM metallopeptidase with thrombospondin type 1 motif 5 S homeolog): marker via orthology, IEA based on ADAMTS5 (Hsa)
- anxa2.L (annexin A2 L homeolog): marker via orthology, IEA based on ANXA2 (Hsa)
- anxa2.S (annexin A2 S homeolog): marker via orthology, IEA based on ANXA2 (Hsa)
- anxa5.L (annexin A5 L homeolog): marker via orthology, IEA based on ANXA5 (Hsa)
- anxa5.S (annexin A5 S homeolog): marker via orthology, IEA based on ANXA5 (Hsa)
- ar.L (androgen receptor L homeolog): implicated via orthology, IEA based on AR (Hsa)
- aspn.L (asporin L homeolog): implicated via orthology, IEA based on ASPN (Hsa)
- aspn.S (asporin S homeolog): implicated via orthology, IEA based on ASPN (Hsa)
- b2m.L (beta-2-microglobulin L homeolog): marker via orthology, IEA based on B2M (Hsa)
- b2m.S (beta-2-microglobulin S homeolog): marker via orthology, IEA based on B2M (Hsa)
- bag6.L (BAG cochaperone 6 L homeolog): implicated via orthology, IEA based on BAG6 (Hsa)
- bag6.S (BAG cochaperone 6 S homeolog): implicated via orthology, IEA based on BAG6 (Hsa)
- bax.L (BCL2-associated X protein L homeolog): marker via orthology, IEA based on BAX (Hsa)
- bax.S (BCL2-associated X protein S homeolog): marker via orthology, IEA based on BAX (Hsa)
- bcl2.L (B-cell CLL/lymphoma 2 L homeolog): marker via orthology, IEA based on BCL2 (Hsa)
- bcl2.S (B-cell CLL/lymphoma 2 S homeolog): marker via orthology, IEA based on BCL2 (Hsa)
- becn1.L (beclin 1, autophagy related L homeolog): marker via orthology, IEA based on BECN1 (Hsa)
- bglap.S (bone gamma-carboxyglutamate protein S homeolog): marker via orthology, IEA based on BGLAP (Hsa) | implicated via orthology, IEA based on BGLAP (Hsa)
- bmp2.L (bone morphogenetic protein 2 L homeolog): implicated via orthology, IEA based on BMP2 (Hsa)
- bmp2.S (bone morphogenetic protein 2 S homeolog): implicated via orthology, IEA based on BMP2 (Hsa)
- bmp4.L (bone morphogenetic protein 4 L homeolog): implicated via orthology, IEA based on BMP4 (Hsa)
- bmp4.S (bone morphogenetic protein 4 S homeolog): implicated via orthology, IEA based on BMP4 (Hsa)
- cd36.L (CD36 molecule (CD36 blood group) L homeolog): implicated via orthology, IEA based on CD36 (Hsa) | marker via orthology, IEA based on CD36 (Hsa)
- cd36.S (CD36 molecule (CD36 blood group) S homeolog): implicated via orthology, IEA based on CD36 (Hsa) | marker via orthology, IEA based on CD36 (Hsa)
- cilp.L (cartilage intermediate layer protein L homeolog): implicated via orthology, IEA based on CILP (Hsa)
- cilp.S (cartilage intermediate layer protein S homeolog): implicated via orthology, IEA based on CILP (Hsa)
- clec3b.L (C-type lectin domain family 3 member B L homeolog): implicated via orthology, IEA based on CLEC3B (Hsa)
- col1a1.L (collagen, type I, alpha 1 L homeolog): implicated via orthology, IEA based on COL1A1 (Hsa)
- col1a1.S (collagen, type I, alpha 1 S homeolog): implicated via orthology, IEA based on COL1A1 (Hsa)
- col2a1.L (collagen, type II, alpha 1 L homeolog): implicated via orthology, IEA based on COL2A1 (Hsa)
- col2a1.S (collagen, type II, alpha 1 S homeolog): implicated via orthology, IEA based on COL2A1 (Hsa)
- cyp19a1.L (cytochrome P450 family 19 subfamily A member 1 L homeolog): implicated via orthology, IEA based on CYP19A1 (Hsa)
- ddr2.L (discoidin domain receptor tyrosine kinase 2 L homeolog): implicated via orthology, IEA based on DDR2 (Hsa)
- ddr2.S (discoidin domain receptor tyrosine kinase 2 S homeolog): implicated via orthology, IEA based on DDR2 (Hsa)
- ddr2l.S (discoidin domain receptor tyrosine kinase 2 like S homeolog): implicated via orthology, IEA based on DDR2 (Hsa)
- dgat2.L (diacylglycerol O-acyltransferase 2 L homeolog): marker via orthology, IEA based on DGAT2 (Hsa)
- dgat2.S (diacylglycerol O-acyltransferase 2 S homeolog): marker via orthology, IEA based on DGAT2 (Hsa)
- efemp1.L (EGF containing fibulin extracellular matrix protein 1 L homeolog): marker via orthology, IEA based on EFEMP1 (Hsa)
- efemp1.S (EGF containing fibulin extracellular matrix protein 1 S homeolog): marker via orthology, IEA based on EFEMP1 (Hsa)
- egr1.L (early growth response 1 L homeolog): marker via orthology, IEA based on EGR1 (Hsa)
- egr1.S (early growth response 1 S homeolog): marker via orthology, IEA based on EGR1 (Hsa)
- epas1.L (endothelial PAS domain protein 1 L homeolog): marker via orthology, IEA based on EPAS1 (Hsa)
- epas1.S (endothelial PAS domain protein 1 S homeolog): marker via orthology, IEA based on EPAS1 (Hsa)
- epo.L (erythropoietin L homeolog): implicated via orthology, IEA based on EPO (Hsa)
- epo.S (erythropoietin S homeolog): implicated via orthology, IEA based on EPO (Hsa)
- esr1.L (estrogen receptor 1 L homeolog): implicated via orthology, IEA based on ESR1 (Hsa)
- esr1.S (estrogen receptor 1 S homeolog): implicated via orthology, IEA based on ESR1 (Hsa)
- esr2.L (estrogen receptor 2 L homeolog): implicated via orthology, IEA based on ESR2 (Hsa)
- f2.L (coagulation factor II, thrombin L homeolog): implicated via orthology, IEA based on F2 (Hsa)
- f2.S (coagulation factor II, thrombin S homeolog): implicated via orthology, IEA based on F2 (Hsa)
- fgfr1.L (fibroblast growth factor receptor 1 L homeolog): implicated via orthology, IEA based on FGFR1 (Hsa)
- fgfr1.S (fibroblast growth factor receptor 1 S homeolog): implicated via orthology, IEA based on FGFR1 (Hsa)
- flt1.L (fms-related tyrosine kinase 1 L homeolog): marker via orthology, IEA based on FLT1 (Hsa)
- flt1.S (fms-related tyrosine kinase 1 S homeolog): marker via orthology, IEA based on FLT1 (Hsa)
- fn1.L (fibronectin 1 L homeolog): marker via orthology, IEA based on FN1 (Hsa)
- fn1.S (fibronectin 1 S homeolog): marker via orthology, IEA based on FN1 (Hsa)
- frzb.L (frizzled related protein L homeolog): implicated via orthology, IEA based on FRZB (Hsa)
- frzb.S (frizzled related protein S homeolog): implicated via orthology, IEA based on FRZB (Hsa)
- gdf5.L (growth differentiation factor 5 L homeolog): implicated via orthology, IEA based on GDF5 (Hsa)
- gdf5.S (growth differentiation factor 5 S homeolog): implicated via orthology, IEA based on GDF5 (Hsa)
- gh1.L (growth hormone 1 L homeolog): marker via orthology, IEA based on GH1 (Hsa)
- gh1.S (growth hormone 1 S homeolog): marker via orthology, IEA based on GH1 (Hsa)
- ghr.L (growth hormone receptor L homeolog): implicated via orthology, IEA based on GHR (Hsa)
- ghr.S (growth hormone receptor S homeolog): implicated via orthology, IEA based on GHR (Hsa)
- gsr.L (glutathione reductase L homeolog): marker via orthology, IEA based on GSR (Hsa)
- hbp1.L (HMG-box transcription factor 1 L homeolog): marker via orthology, IEA based on HBP1 (Hsa)
- hbp1.S (HMG-box transcription factor 1 S homeolog): marker via orthology, IEA based on HBP1 (Hsa)
- hif1a.L (hypoxia inducible factor 1 subunit alpha L homeolog): marker via orthology, IEA based on HIF1A (Hsa)
- hif1a.S (hypoxia inducible factor 1 subunit alpha S homeolog): marker via orthology, IEA based on HIF1A (Hsa)
- hmgb1.L (high mobility group box 1 L homeolog): marker via orthology, IEA based on HMGB1 (Hsa)
- hmgb1.S (high mobility group box 1 S homeolog): marker via orthology, IEA based on HMGB1 (Hsa)
- hmgb2.L (high mobility group box 2 L homeolog): marker via orthology, IEA based on HMGB2 (Hsa)
- hmgb2.S (high mobility group box 2 S homeolog): marker via orthology, IEA based on HMGB2 (Hsa)
- hsp90aa1.L (heat shock protein 90kDa alpha family class A member 1 L homeolog): marker via orthology, IEA based on HSP90AA1 (Hsa)
- igf1.L (insulin like growth factor 1 L homeolog): marker via orthology, IEA based on IGF1 (Hsa)
- igf1.S (insulin like growth factor 1 S homeolog): marker via orthology, IEA based on IGF1 (Hsa)
- igf1r.L (insulin like growth factor 1 receptor L homeolog): marker via orthology, IEA based on IGF1R (Hsa)
- igf1r.S (insulin like growth factor 1 receptor S homeolog): marker via orthology, IEA based on IGF1R (Hsa)
- igf2.L (insulin like growth factor 2 L homeolog): marker via orthology, IEA based on IGF2 (Hsa)
- igf2.S (insulin like growth factor 2 S homeolog): marker via orthology, IEA based on IGF2 (Hsa)
- ihh.L (indian hedgehog L homeolog): marker via orthology, IEA based on IHH (Hsa)
- ihh.S (indian hedgehog S homeolog): marker via orthology, IEA based on IHH (Hsa)
- il4r.L (interleukin 4 receptor L homeolog): implicated via orthology, IEA based on IL4R (Hsa) | marker via orthology, IEA based on IL4R (Hsa)
- il4r.S (interleukin 4 receptor S homeolog): marker via orthology, IEA based on IL4R (Hsa) | implicated via orthology, IEA based on IL4R (Hsa)
- ins.L (insulin L homeolog): marker via orthology, IEA based on INS (Hsa)
- ins.S (insulin S homeolog): marker via orthology, IEA based on INS (Hsa)
- jag1.L (jagged 1 L homeolog): marker via orthology, IEA based on JAG1 (Hsa)
- jag1.S (jagged 1 S homeolog): marker via orthology, IEA based on JAG1 (Hsa)
- kl.L (klotho L homeolog): implicated via orthology, IEA based on KL (Hsa)
- kl.S (klotho S homeolog): implicated via orthology, IEA based on KL (Hsa)
- lep.L (leptin L homeolog): marker via orthology, IEA based on LEP (Hsa)
- lep.S (leptin S homeolog): marker via orthology, IEA based on LEP (Hsa)
- lepr.L (leptin receptor L homeolog): implicated via orthology, IEA based on LEPR (Hsa) | marker via orthology, IEA based on LEPR (Hsa)
- lepr.S (leptin receptor S homeolog): marker via orthology, IEA based on LEPR (Hsa) | implicated via orthology, IEA based on LEPR (Hsa)
- lpar1.L (lysophosphatidic acid receptor 1 L homeolog): implicated via orthology, IEA based on LPAR1 (Hsa)
- lpar1.S (lysophosphatidic acid receptor 1 S homeolog): implicated via orthology, IEA based on LPAR1 (Hsa)
- lrp5.L (LDL receptor related protein 5 L homeolog): implicated via orthology, IEA based on LRP5 (Hsa)
- matn3.L (matrilin 3 L homeolog): implicated via orthology, IEA based on MATN3 (Hsa)
- matn3.S (matrilin 3 S homeolog): implicated via orthology, IEA based on MATN3 (Hsa)
- mmp1.L (matrix metallopeptidase 1 L homeolog): marker via orthology, IEA based on MMP1 (Hsa)
- mmp1.S (matrix metallopeptidase 1 S homeolog): marker via orthology, IEA based on MMP1 (Hsa)
- mmp13.S (matrix metallopeptidase 13 S homeolog): implicated via orthology, IEA based on MMP13 (Hsa)
- mmp2.S (matrix metallopeptidase 2 S homeolog): marker via orthology, IEA based on MMP2 (Hsa)
- mmp3.L (matrix metallopeptidase 3 L homeolog): implicated via orthology, IEA based on MMP3 (Hsa)
- mmp8.L (matrix metallopeptidase 8 L homeolog): marker via orthology, IEA based on MMP8 (Hsa)
- mmp8.S (matrix metallopeptidase 8 S homeolog): marker via orthology, IEA based on MMP8 (Hsa)
- mmp9.2.L (matrix metallopeptidase 9 gene 2 L homeolog): marker via orthology, IEA based on MMP9 (Hsa)
- mmp9.2.S (matrix metallopeptidase 9 gene 2 S homeolog): marker via orthology, IEA based on MMP9 (Hsa)
- mmp9.S (matrix metallopeptidase 9 gene 1 S homeolog): marker via orthology, IEA based on MMP9 (Hsa)
- ncor2.L (nuclear receptor corepressor 2 L homeolog): implicated via orthology, IEA based on NCOR2 (Hsa)
- ncor2.S (nuclear receptor corepressor 2 S homeolog): implicated via orthology, IEA based on NCOR2 (Hsa)
- pik3r1.L (phosphoinositide-3-kinase regulatory subunit 1 L homeolog): marker via orthology, IEA based on PIK3R1 (Hsa)
- pik3r1.S (phosphoinositide-3-kinase regulatory subunit 1 S homeolog): marker via orthology, IEA based on PIK3R1 (Hsa)
- pomc.L (proopiomelanocortin L homeolog): implicated via orthology, IEA based on POMC (Hsa)
- pomc.S (proopiomelanocortin S homeolog): implicated via orthology, IEA based on POMC (Hsa)
- ptgs2.L (prostaglandin-endoperoxide synthase 2 L homeolog): implicated via orthology, IEA based on PTGS2 (Hsa)
- ptgs2.S (prostaglandin-endoperoxide synthase 2S homeolog): implicated via orthology, IEA based on PTGS2 (Hsa)
- serpina1.L (serpin peptidase inhibitor, clade A (alpha-1 antiproteinase, antitrypsin), member 1 L homeolog): marker via orthology, IEA based on SERPINA1 (Hsa)
- serpina1.S (serpin peptidase inhibitor, clade A (alpha-1 antiproteinase, antitrypsin), member 1 S homeolog): marker via orthology, IEA based on SERPINA1 (Hsa)
- slc26a2.2.L (solute carrier family 26 (sulfate transporter), member 2, gene 2 L homeolog): implicated via orthology, IEA based on SLC26A2 (Hsa)
- slc26a2.2.S (solute carrier family 26 (sulfate transporter), member 2, gene 2 S homeolog): implicated via orthology, IEA based on SLC26A2 (Hsa)
- slc26a2.L (solute carrier family 26 member 2 L homeolog): implicated via orthology, IEA based on SLC26A2 (Hsa)
- slc26a2.S (solute carrier family 26 member 2 S homeolog): implicated via orthology, IEA based on SLC26A2 (Hsa)
- tent5a.L (terminal nucleotidyltransferase 5A L homeolog): implicated via orthology, IEA based on TENT5A (Hsa)
- tent5a.S (terminal nucleotidyltransferase 5A S homeolog): implicated via orthology, IEA based on TENT5A (Hsa)
- tgfa.L (transforming growth factor alpha L homeolog): marker via orthology, IEA based on TGFA (Hsa)
- tgfa.S (transforming growth factor alpha S homeolog): marker via orthology, IEA based on TGFA (Hsa)
- tgfbr2.L (transforming growth factor beta receptor 2 L homeolog): implicated via orthology, IEA based on TGFBR2 (Hsa)
- tgfbr2.S (transforming growth factor beta receptor 2 S homeolog): implicated via orthology, IEA based on TGFBR2 (Hsa)
- tnfrsf11b.L (tumor necrosis factor receptor superfamily member 11b L homeolog): implicated via orthology, IEA based on TNFRSF11B (Hsa)
- tnfrsf11b.S (tumor necrosis factor receptor superfamily member 11b S homeolog): implicated via orthology, IEA based on TNFRSF11B (Hsa)
- trpv4.L (transient receptor potential cation channel, subfamily V, member 4 L homeolog): implicated via orthology, IEA based on TRPV4 (Hsa)
- trpv4.S (transient receptor potential cation channel, subfamily V, member 4 S homeolog): implicated via orthology, IEA based on TRPV4 (Hsa)

Disease: osteoarthritis
An arthritis that has material basis in worn out cartilage located in joint.
Identifier: DOID:8398
Synonyms: degenerative arthritides; Degenerative Arthritis; degenerative joint disease; DIPOA; GOA1; hypertrophic arthritis
Parent terms: is a rheumatic disease; is a arthritis; is a Diseases of the Aged
